Relations of Homo sapiens MVK in curated interaction databases, through Pathway Commons

MVK interacts with ABCE1 (BioGRID) [PMID 35831314]; ACAA2 (BioGRID) [PMID 33961781]; ANKRD49 (BioGRID) [PMID 33961781]; ANLN (BioGRID) [PMID 33961781]; APEX1 (BioGRID) [PMID 28986522]; ATXN2 (BioGRID) [PMID 35831314]; BACE2 (BioGRID) [PMID 33961781]; BMP4 (BioGRID) [PMID 33961781]; C17orf75 (BioGRID) [PMID 33961781]; CCDC91 (IntAct/BioGRID) [PMID 26186194, 28514442, 33961781]; DOC2A (BioGRID) [PMID 33961781]; ENO1 (BioGRID) [PMID 22658674]; EPSTI1 (BioGRID) [PMID 33961781]; EWSR1 (IntAct/BioGRID/HPRD) [PMID 16189514, 31515488]; GGT5 (IntAct/BioGRID) [PMID 28514442, 33961781]; GMDS (BioGRID) [PMID 35831314]; GSS (BioGRID) [PMID 22863883]; HOXB2 (IntAct) [PMID 35016035]; HSPA8 (BioGRID) [PMID 32687490]; KHDRBS2 (IntAct/BioGRID) [PMID 28514442, 33961781]; KLHL10 (IntAct/BioGRID) [PMID 28514442, 33961781]; LEF1 (BioGRID) [PMID 33961781]; LPCAT2 (BioGRID) [PMID 35271311]; MAT1A (BioGRID) [PMID 22939629, 26344197]; MOV10 (BioGRID) [PMID 22658674].
MVK interacts with MTDH (IntAct/BioGRID) [PMID 34591612]; NAB1 (BioGRID) [PMID 33961781]; NRCAM (BioGRID) [PMID 35831314]; NUDT3 (BioGRID) [PMID 35831314]; NXF1 (BioGRID) [PMID 22658674]; PAK4 (IntAct) [PMID 29100370]; PBDC1 (BioGRID) [PMID 35831314]; PLOD1 (BioGRID) [PMID 35831314]; PMVK (BioGRID) [PMID 35831314]; POT1 (IntAct/BioGRID) [PMID 21044950]; PPP1CB (BioGRID) [PMID 22863883]; PRPS1 (BioGRID) [PMID 35831314]; RECQL (BioGRID) [PMID 35831314]; RIGI (BioGRID) [PMID 32513696]; RNF141 (IntAct/BioGRID) [PMID 32296183]; SERBP1 (BioGRID) [PMID 33961781]; SLC22A23 (BioGRID) [PMID 33961781]; SPACA4 (IntAct/BioGRID) [PMID 26186194, 28514442, 33961781]; TACC3 (IntAct/BioGRID) [PMID 28514442, 33961781]; TERF1 (IntAct/BioGRID) [PMID 21044950]; TRIM13 (BioGRID) [PMID 33961781]; TRIM67 (BioGRID) [PMID 36215168]; TRNT1 (BioGRID) [PMID 33961781]; TRUB1 (BioGRID) [PMID 35831314]; UBFD1 (BioGRID) [PMID 35831314].
MVK interacts with WARS1 (BioGRID) [PMID 35831314]; ZRANB1 (BioGRID) [PMID 35944360].